# Pediatric ulcerative colitis

Organism: Homo sapiens
Source: Enrichr library Rare Diseases GeneRIF ARCHS4 Predictions
Set type: genes associated with a disease
Resource: https://www.ncbi.nlm.nih.gov/gene/about-generif

Genes (200):
CD4 ZDHHC18 CEBPB TNFRSF14 EFHD2 IRF5 CD53 MAN2B1 ADGRE2 ELL LILRB4 APOL3 ALOX5 LILRB1 STAT6 TLR4 GBP1 SECTM1 LILRB2 SIGLEC1 DHX58 SH3BP1 NBEAL2 NCF2 STX11
CTSZ HK3 CORO1A GPSM3 GLIPR2 SLAMF7 CD40 TNIP1 TNFRSF1B MPEG1 CSF1R GRN SIRPA NADK SPI1 TLR2 ARHGAP27 CCR1 HLA-A NPL PLBD1 LAPTM5 SQOR FCER1G FMNL1
CTSS GBP2 ANXA11 MYD88 TRIM25 VASP ADA2 MAPKAPK2 ELF4 SLC43A2 CAPZB HCLS1 PIM3 PRKCD COTL1 MVP SMAP2 TYROBP PARP12 GRK2 VSIR ITGAM SHKBP1 NLRC5 FCGRT
HLA-B BCL3 ARHGAP45 PIK3AP1 HCK EHBP1L1 ARRB2 PLEKHO2 TYMP MYO1G SIGLEC9 CYTH1 ABTB1 PTAFR NCF1 TLR8 CYBA OSCAR CSK PARP10 PLEKHO1 HELZ2 ZYX SIGLEC5 ADGRE5
MX2 NCF1B PPM1M TCIRG1 RHOG NFKB1 MYO1F NOD2 ITGAX LCP1 GMIP LILRA6 ARAP1 THEMIS2 LILRA3 STK40 LRP10 NCF1C IL10RA ARHGAP4 CYTH4 CD274 MOB3A CASP5 HLA-E
TICAM1 AP5B1 CLEC4E RIN3 CFP CSF2RB LGALS9 PPP1R18 EMILIN2 PIK3R5 LILRA5 CD68 TAP1 LYN GRAMD1A NINJ1 NFKB2 APOBR SLC15A3 ARHGAP30 GPR84 CYBB ZC3H12A IL17RA RELB
IFNGR2 CCR5 NFAM1 PLCB2 TNFRSF1A STXBP2 FPR1 MYO9B OGFR MGAT1 GNAI2 RNF19B ICAM1 ADAM8 C5AR1 PILRA LSP1 TOM1 VAV1 NCF4 TRAF1 RASSF5 CD14 LCP2 AMPD3
HLA-C TMEM127 SIGLEC14 LITAF RAB35 CXCL16 UNC93B1 EHD1 WIPF1 PLAUR LILRB3 IRF1 LRRC25 WAS C3AR1 IFI30 IL4R RPS6KA1 TNFAIP2 AQP9 ADORA2A AOAH SIPA1 FGR SBNO2
